positive regulation of response to oxidative stress
Drosophila melanogaster, Gene Ontology annotations

Any process that activates or increases the frequency, rate or extent of response to oxidative stress.

Identifier: GO:1902884
Synonyms: up regulation of response to oxidative stress; up-regulation of response to oxidative stress; upregulation of response to oxidative stress
Parent terms: is a positive regulation of response to stimulus; is a regulation of response to oxidative stress
Regulates: positively regulates response to oxidative stress
Aspect: biological process
Evidence codes: IMP mutant phenotype

Genes annotated directly (2):
- Trap1 (Trap1): involved in, IMP PMID:25265088
- iPLA2-VIA (calcium-independent phospholipase A2 VIA): involved in, IMP PMID:26001724
